Triphalangeal thumb
Homo sapiens, DisGeNET, all sources

UMLS: C0241397
Class: Congenital Abnormality

Score 0.3 or more (2):
- RPL15 (ribosomal protein L15)
- RPS19 (ribosomal protein S19)

Score 0.1 to 0.3 (43):
- SHH (sonic hedgehog signaling molecule)
- LMBR1 (limb development membrane protein 1)
- ATP6V1B2 (ATPase H+ transporting V1 subunit B2)
- BRCA1 (BRCA1 DNA repair associated)
- BRCA2 (BRCA2 DNA repair associated)
- CHN1 (chimerin 1)
- ERCC4 (ERCC excision repair 4, endonuclease catalytic subunit)
- FANCA (FA complementation group A)
- FANCC (FA complementation group C)
- FANCD2 (FA complementation group D2)
- FANCE (FA complementation group E)
- FANCB (FA complementation group B)
- FANCF (FA complementation group F)
- FANCG (FA complementation group G)
- FGFR3 (fibroblast growth factor receptor 3)
- FGFR2 (fibroblast growth factor receptor 2)
- GLI3 (GLI family zinc finger 3)
- RAD51 (RAD51 recombinase)
- RAD51C (RAD51 paralog C)
- RPL11 (ribosomal protein L11)
- SALL1 (spalt like transcription factor 1)
- TBX5 (T-box transcription factor 5)
- TWIST1 (twist family bHLH transcription factor 1)
- XRCC2 (X-ray repair cross complementing 2)
- TP63 (tumor protein p63)
- MAFB (MAF bZIP transcription factor B)
- SF3B4 (splicing factor 3b subunit 4)
- MAD2L2 (mitotic arrest deficient 2 like 2)
- SRCAP (Snf2 related CREBBP activator protein)
- UBE2T (ubiquitin conjugating enzyme E2 T)
- DACT1 (dishevelled binding antagonist of beta catenin 1)
- SUFU (SUFU negative regulator of hedgehog signaling)
- FANCL (FA complementation group L)
- RFWD3 (ring finger and WD repeat domain 3)
- FANCI (FA complementation group I)
- SALL4 (spalt like transcription factor 4)
- TBC1D24 (TBC1 domain family member 24)
- FANCM (FA complementation group M)
- PALB2 (partner and localizer of BRCA2)
- BRIP1 (BRCA1 interacting DNA helicase 1)
- SLX4 (SLX4 structure-specific endonuclease subunit)
- COL25A1 (collagen type XXV alpha 1 chain)
- KIF7 (kinesin family member 7)

Score below 0.1, mostly text-mined (11):
- LMBR1 (limb development membrane protein 1)
- SHFM3 (Split-hand/foot malformation 3)
- GLI2 (GLI family zinc finger 2)
- HOXA13 (homeobox A13)
- HOXD13 (homeobox D13)
- IL1B (interleukin 1 beta)
- TNFRSF11B (TNF receptor superfamily member 11b)
- SPP1 (secreted phosphoprotein 1)
- TNF (tumor necrosis factor)
- UMOD (uromodulin)
- PDSS1 (decaprenyl diphosphate synthase subunit 1)
